positive regulation of macrophage cytokine production
Homo sapiens, Gene Ontology annotations

Any process that increases the rate, frequency or extent of macrophage cytokine production. Macrophage cytokine production is the appearance of a chemokine due to biosynthesis or secretion following a cellular stimulus, resulting in an increase in its intracellular or extracellular levels.

Identifier: GO:0060907
Parent terms: is a regulation of macrophage cytokine production; is a positive regulation of myeloid leukocyte cytokine production involved in immune response
Regulates: positively regulates macrophage cytokine production
Aspect: biological process
Evidence codes: IBA biological aspect of ancestor; IDA direct assay; IEA electronic annotation; IMP mutant phenotype; ISS sequence or structural similarity

Genes annotated directly (9):
- LAPTM5 (lysosomal protein transmembrane 5): involved in, IEA; ISS PMID:8661146
- CD74 (CD74 molecule): involved in, ISS; IBA; IEA
- HLA-G (major histocompatibility complex, class I, G): involved in, IDA PMID:19304799
- RTN4 (reticulon 4): involved in, ISS
- SIRT1 (sirtuin 1): involved in, ISS; IEA
- WNT5A (Wnt family member 5A): involved in, IMP PMID:18174455
- LILRB1 (leukocyte immunoglobulin like receptor B1): involved in, IDA PMID:19304799
- SEMA7A (semaphorin 7A (JohnMiltonHagen blood group)): involved in, ISS; IEA
- PLCG2 (phospholipase C gamma 2): acts upstream of, ISS (has input TNF; part of macrophage activation involved in immune response; has input IL10; part of macrophage activation involved in immune response; has input IL6)
